# SUZ12 (part 3 of 3)

Organism: Homo sapiens
Source: Harmonizome dataset ENCODE Transcription Factor Targets
Set type: transcription factor
Association: target gene-transcription factor associations by binding of transcription factor near transcription start site of gene
Measurement: transcription factor DNA-binding by ChIP-seq

SUZ12 polycomb repressive complex 2 subunit. This zinc finger gene has been identified at the breakpoints of a recurrent chromosomal translocation reported in endometrial stromal sarcoma. Recombination of these breakpoints results in the fusion of this gene and JAZF1. The protein encoded by this gene contains a zinc finger domain in the C terminus of the coding region. [provided by RefSeq, Jul 2009] (NCBI Entrez Gene Database, 23512)

Genes, continued:
ILK, LRRK2, ZNF48, SLC22A3, TBCD, CTBP2, DOC2A, NGFR, WDR74, DDX55, LOC100507557, SPTSSB, JMJD4, LOC100506023, VPS35, CNTNAP2, PCMT1, NR3C2, PKMYT1, BTG3, MTHFD1L, EPS8L2, CACYBP, MIR615, TAFA2,
DOCK8, GSX2, SLFN11, DUSP26, SERTAD4, RAI1, MIR138-2, GOLPH3, ALOX12, ZFP1, LHX5, EME1, SLC22A23, NEDD4L, TIMM8B, MIR17HG, STX17, DPYSL4, FOXA2, MYOD1, KCTD14, NDUFV3, RHPN1-AS1, MAPK8IP1, PRKRA,
CAD, ATP1A3, MIR9-3, RAI14, VANGL2, AHCTF1, UBE2I, IRX2-DT, MAPRE1, KLHL38, BEST2, RCAN2, CASR, SNORD58C, C11orf96, HSDL2, MEF2D, VCF1, STUB1, CEP55, TESMIN, MT1F, RBMS1, CHAMP1, MSX2P1,
GBE1, SNORA3B, MRPL37, ICE2, AP5S1, FANCC, FOXC1, LOC256880, RARRES1, NCKAP5L, VAX2, LEF1, LOC100288181, ZDHHC11, MCTP1, CHRDL2, ZNF497, SHB, MYLK4, RPS19, SQOR, GDPD1, ROM1, RNF220, ATXN2,
HCFC2, LONRF1, APLN, IARS1, MIF4GD, PHOX2A, GALNT18, TMEM220, SOAT2, PRPH, POU2AF3, TTC39B, NUP58, MBTD1, GALNT7, SCAMP3, AVPR1B, PCF11, SLC68A1, MMP25, MTX1, TRIM17, PKP4, BMP2, ATP5MG,
MAP1B, FUT2BP, TFB1M, BACH2, LPP, SLC9A5, SQLE, C2orf42, CTC1, DRC9, RAB29, MYCBP2, HSPE1-MOB4, TRPC6, LRRFIP2, NRG2, CERCAM, DENND5B, CBX3, TESC, PCDH1, NXNL2, IRS4, BEND3, TFCP2L1,
GRWD1, FBXL8, LRRC73, NETO1, KAAG1, MUS81, COA4, ZFP36L1, CAST, BCAN, ZNF524, DDX12P, NTF4, TRIOBP, SNX17, PDSS2, APOC4, LILRB5, POGLUT2, ACCS, ZNF670-ZNF695, MIR760, MIR410, SCARB2, FLI1,
PLIN3, WDR41, SGPP2, DARS2, UBE2D2, AVL9, FXYD6-FXYD2, SMAD3, GAP43, DPYSL5, MGST2, ADM, BATF, ABCA15P, MIX23, MIR96, NAT16, FAM184B, SNORD115-10, FNTB, TRANK1, BBIP1, HOOK2, MBP, RCSD1,
AMDHD1, DRD4, NAA30, TBXA2R, AKAP10, ZFP37, PLEKHA2, ZBTB14, KLK10, NUFIP1, RUSC2, DCBLD1, RDH5, CARS2, PCDHGC5, ELF5, NDUFC2, MIR4783, EPCAM, PRAC1, AKAP12, WNK1, IGSF9, MIR4479, SND1,
PRKDC, ITGA9, SLC25A6, MSANTD3, TAGLN3, WNT1, INPP1, RRN3P3, JDP2, SIM1, TBX21, EDC3, PELO, RANBP1, FNDC8, COL26A1, U2AF2, TMEM201, HMGA2, TCP10L3, ESX1, SNRNP25, GAB1, PPP1R3E, KIRREL3,
ORC1, KIF26B, SNX30, HMGN2, ZBTB35, SAR1A, AXL, GAMT, MBLAC1, RNF216P1, ZNF234, ADGRL2, TMA16, TPST2, RAD50, SH3PXD2A, MS4A15, ALDH1L1, XBP1, BAG2, TMEM51, BMP8A, MIR3677, BRINP3, PCDHGB3,
TBC1D4, EMILIN3, SHOC2, ESRRA, MED13L, RPGRIP1L, PRMT9, FFAR1, ABCF3, SNORD37, EIF4E1B, PLPPR2, RHEBL1, SERP1, LILRB4, RAC3, PHF2, MIR1915, NPY2R, DOK6, MIR654, TAL1, TCF7L1, HEATR5A, CDKN3,
COMMD3-BMI1, ZNF780B, NEK8, GYPC, NECTIN1, CHRNA9, SNHG7, CYP2E1, AP3B1, LOC727710, CCNJL, CENPP, CDKN2B, MPPED2, HUWE1, LHX2, RBPMS, PSMA6, TNFAIP1, IBTK, HDIP1, MRAP2, FLNA, MGARP, PXK,
PPP3CB, OTOP3, MIR3197, MCF2L2, SMS, WAS, C10orf88, EBF3, ZC3H15, CAMK4, CHRNA7, BTBD10, GCLC, SUPT3H, KMT2E, CCNE1, PRICKLE4, ISG20L2, STX16-NPEPL1, HOPX, CTSC, ADARB1, MADD, SNORD116-19, ATP6V1D,
HAS1, GRM6, DRAM1, SLC7A14, RNF146, REV1, MIR375, PRR16, CD177, RND3, STOM, H1-2, TMED8, MIR1306, FZD5, GLCE, SYT1, SMPD2, HCAR1, ZNF563, RIPPLY3, EXO5, LOC100506804, LYPD2, WTAP,
ZNF566, DEFB136, PLCH2, NCCRP1, MRPS35, ASTN1, TRAF2, ZNF689, MIR3153, CDH24, NFKBID, NUP155, BSN, CUL9, POU4F2, SEPTIN3, MLXIPL, MPG, GRIK2, EFR3B, SPRYD7, CRYM, SGF29, COL11A1, ADAT3,
SORCS2, SPTBN4, FBXO17, CRLF3, RGL2, LOC646903, STPG1, HOXD10, FKBP2, LOC284837, TMEM214, SCUBE2, BACE1-AS, FSCN3, JAG1, LOC100499484, ZHX1, PLD5, HINFP, RNF150, ART5, RPSAP52, DGKZ, SLC35C1, OST4,
ACTR3B, TMEM150C, C3orf80, PLK5, DOT1L, HERC6, FOXP2, GSC2, HAPLN1, LRP4, MRPL48, ARPIN, ACSS1, DIP2A, ALOX5, ZFP62, RPS6KA5, CLSTN1, CRACDL, USP21, NUDT9, L3HYPDH, CFL1P1, TSPYL6, RIOX1,
MLF2, SCNM1, KLHL13, SELENOW, PIGY, ADGRB3, HSPG2, REP15, KLRG2, DPY19L2P2, MSANTD2, LMLN, COL12A1, LINC00304, CCDC40, CAMK2B, TBC1D10B, RAD51L3-RFFL, BDH2, APC2, PCDH10, BOC, ADGRF5, DCD, BCR,
SNAP91, SLC7A5, AAMP, FAM120AOS, S100PBP, MCC, PER1, TCP11L2, MED31, ZBTB47, TMEM221, HTATSF1, KAT6A, ARL3, GALNT9, EPDR1, RAVER2, FAT1, SLAMF8, RBM15, ARMC9, CLDN19, ITSN1, DLG5, IGF2-AS,
ZNF641, SGO1, MIR125A, SLC26A2, PITPNM3, APOA4, SLC25A33, CCNG1, SMIM14, CDKN2A-AS1, PCSK7, CIPC, SLITRK4, HEATR1, TMEM132D, PSMG2, DDX19B, RSPO1, RFXANK, ELOVL1, LOC100507472, COQ9, ZNF292, HLA-L, BNC2,
PEX26, HSP90AA1, RNASE10, KIF13A, EDIL3, PDGFD, GALR1, CYP11B1, GPR132, CDC42BPA, BCOR, EMX2, FERMT1, RPA2, PLEK2, EFCAB7, TRPM5, MRPL34, ZNF181, CARD19, NDUFAF4, NUCLEOLIN, SRGAP1, THBS4, CEP192,
EPM2AIP1, IRX1, MIR4500HG, SSU72, TUBGCP3, CLDN3, LOC154449, TBC1D3F, SEPHS1, TDRD3, PRKCE, LOC100289495, TASOR, CDC37L1, POU3F2, ST6GALNAC2, PPIA, TNS2, ADRB1, GJB3, METTL21A, CEP57, TBC1D8B, BTBD6, TSC22D3,
EMC8, FLJ13224, PRPF40A, AP4M1, SNAP25, FGF17, KIAA0930, COL9A3, MYCNOS, GPR135, SAP30, COL19A1, HSPE1, LOC100240735, ESD, FREM3, MIR762, ROR1, TLNRD1, TMED2, ZNF816, ATP7A, MIA2, TNS3, ERCC6L2,
CINP, PSMA7, DRGX, SLC9A3, MYBL1, DNAAF2, ZSCAN29, CAGE1, MIR7-3HG, ADAMTS20, C18orf32, KDM2B, PPP1R15A, AR, ZNF703, GJA4, COA6, ZNF416, ATP5PF, ADGRG2, RIMS2, ATP2B2, ALG6, LOC284395, USP25,
IMPDH1, BTC, ZP4, CRMP1, TMEM129, PDE1B, RDX, LOC100133091, POPDC1-AS1, APBB2, PDLIM5, GNAO1-AS1, OGDHL, ZFPM2, NKX3-1, LAMA1, HIVEP1, USP15, EXOG, TMEM132E-DT, PARL, NEUROG1, KIAA0087, DBX2, NR5A2,
COLGALT1, PBRM1, RAPGEF6, AHI1, ZFP82, GALNT5, TUBA1C, NUDT21, NKX3-2, PA2G4, TMSB10, GRK1, MBLAC2, WNT3, CHRNA4, SYDE2, OR51B5, GPX4, FAM219B, PROX1, GON4L, MIR659, APEX1, KLF2, ZNF142,
REEP4, SLC47A2, PMVK, CASTOR1, ESR2, NIBAN1, SLC19A1, ABO, FAM47E, ABHD10, CKAP4, MIR378D1, PAX1, GABRA4, FOSB, QRFPR, FAM181B, RAB33B, CGN, TMEM163, CDV3, CLEC4GP1, CERS2, EIF4E3, SLC25A51,
ITGA8, TMEM63B, QSOX2, RNF126, TULP3, GPR17, MIR4530, PYGO1, EIF3M, CASZ1, MANEAL, PFDN4, DCUN1D1, SFSWAP, STARD4, BMI1, JKAMP, DNAJC4, BMPER, ATAD5, NCOA4, DIPK1C, NTAN1, ZFHX3, ZBTB26,
MRPL42, MBD4, YIF1B, RPGR, SHC1, TUBB4A, PRDX1, FZD8, NBPF10, ARL6IP4, KHK, EMC10, DYNLT2, DENND3, RAP1GDS1, OPRL1, PLPP1, FBL, CYP51A1, SNORA44, AIMP1, C15orf61, C2CD4C, AIFM1, COL9A2,
ZNF573, ZNF460, USP1, CFAP210, EMBP1, EXOSC8, PPFIBP2, LOC100131635, CD1D, CCT7, RIC8A, OLFM2, FBN2, ZNF791, ZNF772, SHTN1, LOC100294362, RNF217-AS1, CCDC185, AFG2A, CDYL2, NFRKB, CHP2, LMTK3, KDM5B,
KIF5A, CSMD1, NKAIN2, PLPP5, RAB26, CD274, NOTCH2NLA, UBE2G2, MAP3K4, SRSF4, RNU6ATAC, GGTLC2, CHST6, SMARCA2, ACY3, ITPKB, VPS13B, POLR3H, FGF18, SCIN, MBD3, PRR18, KIAA1210, TEN1, LOC283731,
RASA3, P4HTM, ADGRD2, PAIP2B, PAXBP1-AS1, NECAB1, DACH1, SMARCA1, PI4KA, FKBP3, DCST2, UBE2E3, ADAM15, MCHR1, ZNF514, RCAN3AS, TET2, MIR3648-1, TM4SF5, TBX4, FAM117A, DNAAF6, METTL24, SLC25A48, RIPPLY2,
KLHL23, HOXB2, RAD51AP2, SLC9A7, STOX1, MDH2, NACC1, HCRTR1, CKAP2L, PAMR1, YY1, GPR101, PARP12, OTULINL, CTSA, CCDC85C, MAP7D2, GPR62, CIRSR, ZNF324, FBXO33, CLUH, SCN4B, DYDC2, CRYZL1,
XPO7, ELOVL2, THRB, PPIL3, FKBP7, WDR55, DBNDD2, LOC440028, TPD52L1, VPS13A, TBC1D17, PUS10, SH3RF3, SLC18A2, SURF4, SLC26A5, TTYH2, MIR1228, COMTD1, CHST2, ST6GALNAC5, ATXN8OS, BAHCC1, DUSP28, MMD,
MRPL57, ASPN, RASA2, PDLIM7, GFRA1, CCDC138, ASXL1, MRAS, CGREF1, ECI2, EGFEM1P, TBC1D2, LINC00323, TMEM205, ESF1, CLK1, OTUD1, TMPRSS13, TOR2A, XKR3, PRKAR2A, GDPGP1, GRIN2B, MCEE, MRPL32,
FADS6, FRZB, GBA1LP, TRAP1, TNFSF12-TNFSF13, RMRP, VPS26B, PHRF1, TBX3, TDRD10, FAM167A, UTP3, PNPLA3, OXT, MIR4497, PLEKHA5, PATJ, LINC00115, SOX18, H19, CMA1, HAUS4, ERCC5, FEZ1, LINC01599,
PDF, USP10, HR, AIRIM, OCEL1, DLX5, SATB2, CDC42SE2, FAM111A, ADAMTS5, SCLT1, ZNF141, DTNBP1, SUSD1, DCLRE1B, ADGRV1, ZNF527, TRMU, AEBP1, DDX18, RHPN1, DUSP6, TRMT2A, SHANK3, LOC442497,
NLGN4Y, MIR4674, WEE1, LRP5, RAB18, STAT5A, AUNIP, GPR50, CCNL1, CAPN15, DLL4, MIR4645, CDCA4, NIPBL, MT1IP, FITM2, SLC16A10, IGLL5, DENND1A, DNAH11, TAF1C, SLX9, ZNF780A, SERPING1, POLA1,
RASD1, SDHAP3, TMEM161B, ZNF620, TAF11, NRP2, MKRN2, DNAJC1, ZNF616, EZH2, NEFL, RTN4RL2, DGKE, ORC5, UBAC2, PRPF6, DENND2A, SPSB4, IL17RA, DDX24, GPR155, ZNF443, RTN1, NWD2, ESCO1,
PRR12, CDT1, ZMYND12, PTK6, LOC728392, CAMSAP3, RUFY1, XKRX, GSK3A, PCNA, CXXC5, DNAJC25, MARCHF7, DUSP3, LHX6, TST, ELMO1, LOC100506083, OSMR, GPRIN3, VSIG8, TMEM141, KPNA5, AMER3, TAS1R2,
YES1, KLHL14, PDCD5, CHGB, MIR3687-1, GALNT16, TRIM5, SLC16A8, MACF1, INTS5, SLC25A17, PLPP3, AP1S3, TOR1AIP1, FLJ12825, CHST13, FIGLA, CCNB1, MAN1A1, FBXW11, PYCR3, RPP40, TMEM50B, ZFP91-CNTF, C1orf174,
MTERF4, MIR3191, AGO1, SCML2, HNRNPA1, EGR2, BTBD9, DYNLL1, BOK, PPBP, CDK17, RAP1GAP, HIVEP2, FRAT1, C1orf105, MIR4281, CACNG8, TSPAN11, MYNN, NR1H3, SREBF2, MIR345, CLC, USP13, S1PR5,
LAMTOR5, BSDC1, TMEM63C, TMEM87A, PRXL2B, MIR1282, BCLAF1, NKX2-5, RBP7, GATA3, ZNF721, MARCKS, PLEKHA3, OSTF1, ACBD6, OR1A2, ZNF398, SLC49A4, FYN, CST3, PDSS1, NANS, TLR5, CYP46A1, POT1,
DCAF11, FHIP1B, SLC6A4, LOC100506469, ZMYM4, C2CD4A, RASGEF1A, TPTEP1, B4GALNT1, GARIN1B, GCM2, F2R, TBC1D19, CORO2B, GLTPD2, ADGRB1, GCSAM, TERF2IP, TNK2, PLSCR4, CCNA1, RARRES2, SPATA31G1, PDE4DIP, C20orf204,
WASL, GPN3, PCBD2, ECEL1, MEOX1, ATP5F1E, ORMDL1, KRTAP19-8, H2AC2P, SYT7, PTPRU, MIR129-2, MYO1B, ZHX2, BRPF3, ATP4B, ENO1-AS1, VAV2, PPFIA1, CYB5R5, VIM, LOC646862, NOXA1, LHFPL2, PCDH9,
DIMT1, CIZ1, PPP1R14C, PTPRT, CYS1, ZMPSTE24, DDX11, CREBBP, SOCS6, MESP1, RNASEH2B, AJM1, ADCY4, PTAR1, LINC00471, GJA1, SLC16A9, HRAS, AHNAK2, ZSCAN25, VPS18, HAPLN4, CLEC2L, CXCL3, ATF1,
GPR150, EGFL6, HES4, OSBP2, SLC16A6, GNAI1, ECD, ZMYND15, PIM1, ANAPC1, MIXL1, TJP1, MYO1C, NAGK, GOLIM4, SOX5, RPSA, ABHD3, GRIK1-AS2, MSX2, USP18, LIPT1, SLC30A5, MIR4442, TSEN15,
MRPS22, MRPL14, CSMD3, KNOP1, MGME1, NT5C1A, DXO, SHISA8, DACH2, WNT6, ARF1, PABPC1, LIN52, DBT, GPR176, DLD, RETREG1, KCTD8, FBXO15, OBSL1, FUT4, KAT2B, HAS3, ADAMTS9-AS2, HNRNPUL1,
TBX18, CMC1, SIRT5, ITGB3, ZNRD2, HCLS1, GPR83, PAX8, C18orf54, HECW2, SLC27A1, TRPV4, H2BC9, BCL10, IGF2BP3, ZNF827, TUBGCP5, SNORA70, PGAP4, ELOVL5, RHBDL2, VRK2, FBXL20, MED15, VSX2,
SBF2, CYC1, ABTB3, LINC00112, CPSF1, TBX5, ABCE1, UBXN1, KRTAP10-3, FOXA1, MOB4, BCAM, PIGG, ZBED4, SDC1, ZNF583, DPP6, ACTL6A, RASL10A, IRF2, LINC00574, H4C16, HTR1D, MIR210, HES3,
ATP5MK, SLC24A3, INTS8, TGIF2, FGF4, LRRC24, XKR4, NFYC, HDHD2, CSK, MICOS13, H2AZ1, CTPS1, GFPT2, UBE2A, LY75-CD302, IL17RD, NPHP1, HEATR5B, AGAP2, GPX7, ZDHHC17, TIGD7, CERS5, PVALEF,
TRAPPC9, BLVRB, MYORG, CTNNA1, SHISA3, SERTAD4-AS1, BDKRB2, SGCZ, TNFSF14, ZNF623, KIAA1586, UPF2, NT5C2, AAK1, MIR376B, SOX21, MIR132, ABTB2, PWP1, COLEC12, SNX11, HMCN1, INSR, RCOR2, SAP30L,
ASPH, CENPU, GML, KCNH1, MINK1, RNF38, KDM4C, VAMP8, SLC35G2, RELL1, ADGRA3, ADAMTS8, SCARNA2, MISO1, TDRD5, IFI27L1, MCMBP, CACNA1C, OSBPL7, GPC6, MIR1247, AMPH, FOXD4L6, MTRFR, EFCAB11,
GRPEL1, PNPLA7, SRSF8, GCLM, LOC100506801, MIR124-1, CLOCK, ALKBH5, TSLIG3A, ALDH4A1, DUOX1, ADCK5, ADA, ACSL1, TMEM117, MIR31HG, HIPK2, CARMIL2, KCTD18, MACO1, DIPK1B, INO80B-WBP1, PODN, LGALS8-AS1, FADS2,
NME2, PBX3, KCTD15, ODC1, SNORA17A, FCER2, CCNDBP1, LYN, RFX4, PRDM4, SCN3B, GPR52, OARD1, DCHS1, TUBG1, GNB1, SLC12A4, GALNT13, RCBTB1, PDXP, NIT2, SCAF11, PHIP, MIR3613, VAMP5,
LOXL3, SYDE1, BAMBI, CUL5, MED14, BMPR1A, AP3D1, ATG13, VGLL3, UBC, MIR889, CRABP1, CACNB4, NOA1, MIR574, CST6, RANBP17, LPGAT1, CCL2, PPP4R1, HAPSTR1, SLC9D1, MAST2, POLD1, SLC17A9,
ARMH4, LHFPL6, SFT2D1, FCRL3, GAPVD1, EIF5B, ZNF568, CD27, AFAP1, B4GALT6, TBX15, TDRD7, MSH6, SLITRK2, IER3, FBP2, RTL8C, ADCY1, ZAR1, CACNG2, ESYT1, PDLIM2, FAM76A, MIR4310, GPR137C,
PPL, NUBP2, IL11, SLC7A10, TXLNG, SLC35D3, SNX31, HOXA5, WDR4, USP20, CFAP144, MAN2C1, FAM193B, ENPP6, RNASEH2C, BCKDHA, SNORA57, FBXO4, NRK, ZFYVE26, TUBGCP2, MPP2, PTCHD1, YAF2, PLEKHG4B,
CCDC106, HFM1, GNG11, CROT, NUDT10, LOC100288748, CRISPLD2, PIGU, MACIR, KAT7, CKS2, ARHGAP27P1, RHOQ, ORC6, STOX2, ATRN, ZNF564, MYO6, EVX1, MXI1, CACNA1E, FAM215A, ADGRF3, RPRD1A, FFAR4,
NAGS, CAPZB, SFRP1, HNRNPR, MYBPH, WNT11, RNF19A, UTP20, SPG21, FRMD8, GSDME, HILPDA, TDG, MAP1LC3B2, PLPPR1, CMTM2, MT1G, MAP3K14, PDPR, DCTPP1, RBM47, ERG, TM2D1, ZBTB17, ZNF518B,
VAV3, SEPTIN10, IGDCC4, UNC5B, ATP7B, NPHP3-ACAD11, STK17A, AGGF1, ST8SIA6, TNFAIP3, ABCB9, ANKRD44, DDX5, GABRB2, BAZ1A, DUS3L, PPCS, RPS6KA6, PABPC3, RSPO3, NT5DC2, ONECUT2, PDGFRL, LINC01816, ING2,
HECTD2, GAREM1, NARS2, BORCS8-MEF2B, CCDC184, ARHGAP18, MDGA2, RORA, GLP1R, SSBP4, MGC45800, ZNF696, TFDP1, SHLD2, IHH, MIR219A2, TLE2, CIBAR1-DT, TUBA4A, KRT71, TMEM181, HS2ST1, NUCKS1, EMILIN2, ASPSCR1,
ZNF836, EPC2, TIPARP, SLC5A6, VAX1, SFTPC, CRIP2, EVA1B, PPP1R42, LASP1, COCH, RGMB, MIR126, TMEM229A, LAMB2, NMBR, YAE1, ACVR2B, KLF7, HAX1, SPRY1, BSX, ACOXL, NCOA5, MAPK8IP2,
SYNGAP1, NR5A1, LOC100288778, FHOD3, NKD2, ARL16, SNAI1, ERCC6L, AATF, HBD, TOPORS, ARMC7, BIN1, CGNL1, ORC4, LOC284950, ACOT9, STMN3, BAGE4, PCDH20, ERO1B, ZNF8, KANSL3, ADCY5, NPTX1,
LRR1, VMP1, HAS2-AS1, LONP1, IL12RB2, LRRC8D, AIFM2, ENTR1, RACGAP1, AP3M1, EDARADD, INPP5K, HOXA9, HERC3, FNDC3A, TMEM35A, KIF21A, TANC1, BCL6B, KLHDC3, RHOBTB3, FNDC4, SLC18A3, C1RL-AS1, TICAM1,
PRDX2, DYRK3, TMEM222, PTH2, SBSPON, SNORD25, GFOD1, EFNB3, FBXL17, C1QL2, ITGAD, NIPSNAP3A, JUNB, PLPP6, ROCK2, FDXACB1, PGM1, DENND2C, PRDM8, ZFC3H1, TUBA8, TTC36, SEPTIN2, SLC39A11, LMNA,
NRCAM, SHISA6, ZNF146, ATF6, NPFFR2, NTN3, AKAP1, GGA3, RAD23B, ZNF786, DNAJB9, MIR4521, CADM1, ATG12, ARHGEF33, BAG5, SEPTIN8, ZNF271P, MIR203A, ZNF593, GNG12, DTHD1, TNFRSF8, FAM107B, ENTHD1,
IRX6, EFHC1, TTK, HELT, SCAMP1, PLXDC2, EML6, MIR4522, ZNF672, LOC644189, CNNM3, NSUN4, OLFML2A, CCDC63, GRIK3, TRIM67, NOL4L, TPST1, ZNF615, ENO4, DYDC1, MTRR, SOX7, EGFR, ALDH5A1,
TGFB1, TTBK1, SNORD24, MXRA7, TRIM14, TESK2, ARHGAP40, ZHX1-C8orf76, PRXL2A, ZFAND3, PAFAH2, UQCR10, FXYD4, BHLHE23, SCRIB, CCKBR, ELF3, COXFA4L3, BEST4, NECAP2, POU2F1, LY6K, NRP1, GPR21, RREB1,
FLII, OSR1, P4HA1, WDR62, SEC22C, EIF4H, LIMD2, ITGA4, RGS6, SYT12, SNX33, MIR630, FOXD1, NDUFB11, GPR37L1, PTGR3, FAM114A2, ODAD2, HYOU1, ALDH3A2, GATA6, RAB3IP, SELENOT, MFSD11, ZNF467,
PRDM15, PGGT1B, TRAM1, ITIH5, DYNC1LI1, B4GALNT4, MIR4526, VWA8, CCDC3, CLIP1, GCGR, GGCT, NDNF, NPAT, TRMT112, MGAT4A, NUDT6, SAMD13, GRM7, RAB37, BTG4, CA6, PAX3, EIF2AK4, DOCK5,
ZACN, RPS11, MIR1253, MAIP1, CTF1, SLC25A34, LOC100192426, PLEKHG1, LOC100128531, HPVC1, NSD2, SLC25A52, DNAJC7, URM1, ZBED5, IL15RA, GK5, C2orf15, DMRT2, EIF4EBP1, DPP4, KIAA1217, CTU2, NADK, ZBTB16,
GXYLT1, SCN2B, NFYA, ZNF276, PDK2, KXD1, DNAAF5, MDFIC, TSLP, NIF3L1, SLC35A4, MOSPD1, IPO11, CDC50B, SETD2, ELF4, SMG9, SLC67A2, BAALC-AS2, PIGZ, DBX1, NLRX1, SORCS1, MAP4K3, MRPS33,
SNED1, MRPL17, WNT9A, TRNAU1AP, SLC4A2, TRPC4AP, DPP7, FRMD4B, PYGB, TXNDC16, TIMP2, SZRD1, SLC30A10, NCBP2, FAM177A1, CCDC77, LOC100132146, PPFIBP1, DENND10, MARCHF3, TMEM44, NOL11, CAMK2N2, MPC1, POLR3K,
SNHG28, RNU12, GJB6, PRSS56, MAGI1, PRDM5, RASL11B, OXSM, SIDT1, SLC26A4, SKIL, CREB3L4, CHRNA3, LEMD2, PPP4R3A, TINAGL1, MIR369, ABCC10, LOC100134368, PRECSIT, BLMH, KIF5C, ELP1, DGKQ, IL12B,
SELENOH, RBMY1F, LRRC43, PLEKHA8P1, KRTAP21-1, LINC00596, IQCK, DRC7, KRT73, INAVA, AFG1L, ZNF318, TRAPPC12, MIR1471, CIAO2A, NUDT4B, RBBP5, MIR200B, BRCA2, COX20, BAZ2A, HMGA1, TMEM200B, WFIKKN2, TSGA10,
ACTA2, P2RY8, ZSCAN30, TP53I13, DENND10P1, TFRC, LAMA4, MIR208A, PLEKHO2, MIR4638, PARD3, CALML5, FEV, ZBED3, ERI1, MIR3689C, HDLBP, POMP, MAP2, C10orf105, ZNF274, ZNF594, WDR5, MIR4322, ARHGEF12,
UHRF1, LAMTOR2, VPS33A, ACTBL2, RAET1G, MIR300, NFE2L1, SH3GLB1, EPHX4, DCK, SLC38A5, ANKFY1, NMRK2, CYP2R1, LINC00310, DDRGK1, BCL9L, LOC286189, SLCO2A1, TSLIG1, ZNF83, CD320, PRDX6, PAK2, USH1G,
SEC61B, HHEX, OCRL, PUF60, CYP4F22, EI24, MYOF, GRB2, APAF1, ABI2, AMZ2P1, PTMA, GNAO1, SEL1L3, LIG4, CMTM3, KCNQ1OT1, TMEM18, PANK4, VAT1L, ELK4, TYMP, LCMT2, TRAF1, CHTF8,
ZNF511, AMOTL1, LHX9, YBX3, LIMS2, SNORD27, FMNL2, MFSD6, KCNN3, TLCD4-RWDD3, KCTD12, MIR4505, ZNF831, EXOSC9, ZBTB45, PIK3CA, INHBA, PTGDR, LINC00319, MMP28, SCN1B, GNL3, TBL1X, LOC642236, PHOSPHO2-KLHL23,
CDCA7L, TBC1D30, MIR648, SMARCA4, SYK, TRIM44, FOXN2, RAP2A, WNT2, NCKAP1, MC5R, SYNJ2, CIB1, GOT2, KCNS2, NUDT22, FTL, MIR4672, MESTIT1, CEP170, FLT1, TIRAP, MYO9A, HCCAT5, MICOS10-NBL1,
AMZ2, PCLAF, SLC10A4, P2RX6P, IL10RB, FKBP1A, CATSPERD, ZNF436-AS1, TENT5A, TERC, MIR663B, ETV3, SNX32, ANKRD26, RABEPK, DHX37, RAB30, HSPA14, KRT76, TMTC1, STXBP5, TPT1, MIR1286, L3MBTL1, EED,
TMEM259, SEPTIN7, ZYG11A, MIR759, ATP5PO, IL17RC, AP3S1, DHRS13, CHMP5, FLJ16779, NBEAL2, TRIM8, CYFIP1, ANKRD28, SH3GL3, MAP4K1, TRNT1, GRSF1, THAP8, CHD7, NBR1, IFT56, FMN2, FSD1, NELFCD,
ANO6, TPM2, MIR130B, EFCAB13, WWC3, RRM1, SH3PXD2B, HOXA2, NSMAF, C17orf100, NR6A1, LRRTM1, RRAS, NUDT3, IPO7, MIR219B, FOXO3, HACL2, GJD4, ZNF569, CELF6, LRRN1, MTCL1, SCN5A, DPF2,
LOC100288846, LOC646762, UBTF, TSSK1B, CKB, LOC100132215, OTULIN, SLC1A1, PGAM5, RTN4, CAPG, NFE2L2, TUT7, VWA5B2, SPSB3, LOC148709, TUBGCP6, IL27, AGA, RIPOR1, ARAP2, MLX, RAB2A, BARD1, LRRC8C-DT,
SULT2B1, LONRF3, SPACA7, CLCN7, OPLAH, ALG5, FBXL15, TSPAN12, TSTD2, UGP2, YIF1A, FAM3A, CSMD2, LRGUK, COL6A2, LINC02897, SNX7, FAM111B, TMEM106B, S1PR3, S100A5, ISL1, ZNF384, VWA2, EFNA1,
IRS1, MIR600HG, CDPF1, C1QBP, ENKD1, MATK, CRIPTO, MFSD12, FBRSL1, LAMP3, ZNF57, SPIB, ARHGAP44, ATP5MC2, AHSA2P, RNF182, CDC26, ZFP64, FBXL21P, CA7, CSF1, CD99P1, ENTPD6, MEGF11, TBC1D9,
CUL3, PARP2, DARS1, BMP3, DCST1, H3P6, ADAM19, ZNF385D, LILRA5, ASF1B, AMD1, ERC1, E2F3, PNPLA5, IL13RA1, SLC39A14, SRD5A1, PM20D2, MPND, APBA1, PRDM6, CARTPT, PIK3R1, STAU2, FOXJ2,
RCAN3, KCNJ5, LOC648691, FBXW4, KLHL42, CALCR, SRM, SLC34A3, C11orf71, VSTM1, B3GLCT, MIR196A1, PKNOX1, BCL2, SMOC2, BARHL1, TMEM17, TMEM38B, P3H1, PARP4, GARIN4, MSL1, STARD3NL, TRIM41, FMNL1,
ZNF639, MIR3178, MKX, MIR2277, SLC9A2, INO80C, DYNC1I1, ZNF662, EIF2D, ALOX15, ZNF860, RPL5, PRDM16, DUSP19, FZD3, HRH2, KRT7, LRRCC1, RNF185, LINC00470, SRRM2, RXRG, SIK2, PLAC4, RASGRP2,
SLC7A6, ABCD3, ZNRF4, BRD8, MIR4472-1, PTBP1, MSI2, OPTN, PTPMT1, ACBD5, DMRT3, DIRAS1, FBXO24, LSM5, TNNI1, ATG4B, CFAP298, TTC9C, SHE, SPPL2B, SUGT1P3, CYP2A6, PLCXD3, KCP, DUSP22,
WIPF3, SLC2A4, ISLR2, NKX6-2, MIR196A2, PLPP2, TTYH1, NKX2-8, CATSPERE, TEX30, SPG7, FRY, RAB4B-EGLN2, PRELID3A, ITM2C, SOWAHB, GLI3, PIP4K2B, OR10P1, ARHGAP21, HEMK2, LHX4, COMMD7, ATP6V1C1, SENP3-EIF4A1,
GMPR, UBE2Q2, IL6ST, LMX1B, VENTX, SPATS2, TEAD1, TLR2, PTGER3, PAXBP1, PDX1, PATL1, HOXA10, GLB1, ALKBH8, CPNE2, MRPL16, MPPE1, CTNNAL1, SPIRE1, TMEM106A, SPICE1, TMEM187, ILDR1, FLT4,
MIR320A, HMOX2, SEL1L, TKTL2, RASSF10, ONECUT3, VSTM4, GSTM2P1, MIR193A, SLC25A21, GSG1L, SDHAF4, COL2A1, ETFDH, H2AC20, EPOR, ANXA3, GMEB2, ENC1, ZZZ3, IFFO2, SLC52A2, ATP8B1, EXOC7, HP1BP3,
DNAH10, HK2, TFIP11, C8orf33, CEP83, LPCAT4, CLEC11A, NEUROD1, RAB34, LSM4, PLA2G5, OXSR1, SOHLH2, MBD5, H3C10, PCOTH, COX4I1, PFKM, ZSCAN2, THBS3, UTP11, RLIG1, AMER2, RELT, TUBB8,
SEMA4F, IQCH, KIF15, TJAP1, DDB1, PNPT1, WDR38, HID1, GNG4, ST8SIA3, KLHDC1, LRFN2, ODAD1, STAT4, SMOC1, NDUFS7, CTH, C8G, PDS5A, MAPKAPK5, CDH4, DGKG, MIR4520-1, ANKRD18B, BCL11B,
FST, TMEM256, ACER2, LZTR1, GPR27, MT1L, INKA1, HAUS3, BRI3BP, SPG11, IL6R, EIF1B, POGLUT3, C1QTNF6, POLM, RB1CC1, RECK, TMED7-TICAM2, TSPEAR, SNTB1, SLC25A22, SFI1, RASEF, PRPF39, USO1,
ADK, ZNF816-ZNF321P, MIR3663, LRRC8A, SVEP1, NXPH1, ZSWIM5, ADORA2A, COMMD8, KCNAB3, MIR3131, KCTD19, GRIA4, CYP2W1, GEMIN8, PAN3, LOC100130691, EIF3B, TBL2, TMEM164, CDC42EP4, SLC9A8, ABCC5, UBA2, METTL5,
GASK1A, RXFP3, EN2, SECTM1, NUDT18, OR56A1, LOC100507634, CPNE4, PAXIP1, ETFB, CABP2, CAMKK1, H3C6, ZNF781, PHLDA2, MT1M, SP3, TRIM35, HARS1, CCDC43, ISM1, GALK1, RNF170, LOC221122, ARID3C,
TAOK3, MB, MIR4535, SLC29A2, HUNK, BARX2, PPP1R12C, PNMA8A, NBR2, DNMBP, FZD1, MYLK, FSTL4, PROK2, VPREB1, CSAD, TYW5, PLEKHH3, ALDH6A1, VCPIP1, FKBP4, HTR7, SGTB, LCN12, TNFSF9,
TMEM39B, NDUFAF5, BARHL2, ZNF396, PCGF1, PABPC1L, CDH3, SLTM, HOMER1, PARP1, CRCT1, TMCO6, NPTXR, GREB1L, FIGN, SAAL1, SIX1, PODXL, DIPK2A, ZNF391, CROCCP3, INAFM1, CPLANE1, IKBIP, INTS4P1,
PTOV1, TBX1, SLC16A13, LOC145845, HOXA4, MIR152, DHX30, CCND2, FBXO42, AVP, POLR2L, AK5, HCST, HPCAL1, NRBF2, FAM20C, TMEM132C, F3, CLDN9, GJD3, PDGFB, HPSE2, GTF2A1, NRG4, SLC6A15,
SNRNP70, OSBPL10, PIAS2, SCLY, MAPDA, HIC1, CFAP57, CIBAR1, SCGB1C1, AQP4-AS1, DAP3, ERBB4, BRAF, CNIH1, PLCG1, MRPL41, BRD1, CYP1A1, GDAP1L1, ZNF804A, MARCHF6, CIDEA, ZNF33A, UBE2C, PRDM2,
CXCL14, JMJD8, ZCCHC12, PRRT4, DES, C12orf56, MYRIP, PKP1, ASPRV1, XYLT2, USP31, SLC40A1, LRP5L, EBF2, ADAMTS10, ATXN1, ZNF740, RASGRP1, TBC1D31, ALOX15B, ARHGAP5-AS1, SCAMP5, COA1, RGS19, TSR1,
CDKL1, STK32B, ZC2HC1C, NETO2, HLA-H, KMT2C, CTDSPL, POLRMT, MAP2K1, EPSTI1, RNGTT, DZIP1, APRT, CTPS2, AHNAK, ZNF768, MYO7A, MIR3158-2, ANGPTL2, ANKRD27, GTF2I, ENTPD3, HTR2C, TBL1XR1, TBC1D2B,
ST7, E2F8, SHOX2, RTP3, C1orf198, POU4F3, TMUB1, PDGFA, ANKRD7, SNAPC2, SUSD5, TTC3, KYAT3, PDCD2, CABYR, NRGN, ESPN, TMEM230, DPP3, MORF4L2, MIR3158-1, KRABD3, EFNB1, ZNF236, KCNK3,
CCSAP, PHF13, MIR4508, TSC22D4, CISD3, DUSP2, CEP85, CHST1, CYP4B1, EPHB3, GPC1, TFG, TMEM64, KCNV1, ZNF503-AS2, DLEU2, RNF168, DHX8, SPATS2L, NRROS, SAFB, NT5M, CA9, C22orf23, ZBTB8A,
HOXC6, PCDH17, CCDC38, MIR3193, ZNF215, FJX1, HOTAIR, LRP8, RBM20, RNF24, TRAF3IP2-AS1, DMTN, MT1A, SERP2, XPA, USP45, H2BC13, SLFN13, ANKRD19P, MAP3K1, FADS1, MAD1L1, SUPT6H, ZFYVE9, MORC3,
VSTM2B, CYP8B1, GLB1L3, GNPTG, KIAA1191, NBPF3, CD9, LOC100129931, NXPH3, FAM181A-AS1, MATN3, RAB43, BRINP2, CYYR1, CASQ2, GATA2, MIR3917, NMNAT2, EBP, RGL1, ARHGAP26, POLR3E, FKBP9, ZBTB49, SNORD50A,
RGS7BP, AIG1, SFTA3, ZNF677, ZNF582, GRIA2, PYY, ANKS1B, MPHOSPH10, BAALC, CTTNBP2, PCYT1A, SCARA3, LINC00485, CYP26C1, SS18, RFESD, FAAH, FIBP, GLMN, STX12, VPS28, NELL1, ICOSLG, REEP5,
RXYLT1, PPM1B, INTS15, MTMR9LP, SYT2, TTC9, SYT15, TMEM255A, BKGD, SLC17A7, NR4A3, PCDHGC3, FOSL2, SCAF8, EIF4B, IMMT, KCNE2, CCND3, PRXL2C, NKD1, STX3, PLXND1, PPP2R2C, ZIC4, MBNL3,
TUFT1, GLRB, RBMX2, MTERF2, POLR1D, SNHG12, CYBRD1, KCNG3, SLC17A8, VCL, ESRP2, ST20, RRN3P1, GEMIN4, PDIA6, LYSMD1, SDHA, PGCKA1, GPAT3, PAX4, MFSD1, ABCB10, TRIM59, CACNA1D, CAMTA1,
ADCK1, TBCC, ITPR2, C12orf75, PACS2, STRADB, SLC25A27, TLL1, SDF2, NCK1, FGGY, GNA14, ITGB8, OTX1, ALMS1, SEMA4C, SOX15, NSA2, MED21, MIR4757, EPC1, TGFB2, ALG2, HHAT, B4GALT2,
PRADC1, MCUB, LRRC20, C1QL4, MIR3651, SLC12A9, MMS19, ASPHD1, RBM43, BMPR1B, NPAS4, DKK2, NICOL1, LY86, ANKRD33B, RTP2, CYB561, ZMAT5, LRRC26, SYNE2, OR9A4, BEND4, CPNE3, FOXD4, VMA22,
OR2T1, MIR4707, TNRC18, CASKIN2, OR52E2, FBXO27, MDGA1, ROCK1P1, RRM2B, PLCG2, AP4E1, C8orf34, KIF1B, CTDSP1, MCM4, CHD5, HES5, GAS7, ALPL, SPPL3, NCOR1, NAPEPLD, ERP44, NUP62, ITGB7,
UCHL1, CA13, ACSL6, COPZ2, SNORA16A, LINC02875, KCNQ5, TPI1, MCOLN2, DAAM2, STK40, PDIK1L, TNFAIP2, GATD3, ERF, FOXI3, TXN, NTAQ1, CNPY1, DOCK1, TTC13, NEUROG2, NDRG1, PLEKHF2, TMEM178A,
NCAM2, PREPL, AP4B1, C8orf44, CTXN2, MIR1275, KCNC2, SAP130, OPRK1, NOL3, TARBP1, PDIA4, MAP6, CCDC71L, SWI5, SERAC1, NOB1, ISY1-RAB43, DNAJC11, TSSK3, PTX3, LSR, GABRB1, MIR539, IFITM5,
FABP5, IGSF8

Link: http://www.ncbi.nlm.nih.gov/gene/23512
